# Congenital anomalies of the kidney and urinary tract (CAKUT)

Organism: Homo sapiens
Source: PanelApp Australia gene panels (green: diagnostic grade; amber: borderline; red: low evidence)

This panel contains genes associated with nonsyndromic and syndromic congenital anomalies of the kidney and urinary tract (CAKUT).

Genes on the panel (128):
- HAAO (3-hydroxyanthranilate 3,4-dioxygenase): green, (biallelic; Vertebral, cardiac, renal, and limb defects syndrome 1, MIM#617660) PMID:28792876 PMID:33942433
- COQ7 (coenzyme Q7, hydroxylase): amber, (biallelic; Coenzyme Q10 deficiency, primary, 8, MIM#616733) PMID:31240163 PMID:28409910
- PTCH1 (patched 1): amber, (monoallelic; Exstrophy-epispadias complex MONDO:0017919, PTCH1-related)
- CELSR3 (cadherin EGF LAG seven-pass G-type receptor 3): green, (biallelic; Neurodevelopmental disorder (MONDO#0700092), CELSR3-related) PMID:38429302
- TBC1D1 (TBC1 domain family member 1): green, (monoallelic; CAKUT) PMID:26572137
- NR6A1 (nuclear receptor subfamily 6 group A member 1): green, (monoallelic; Oculovertebral syndrome, MIM# 621277) PMID:39606382 PMID:40774958
- WBP11 (WW domain binding protein 11): green, (monoallelic; Vertebral, cardiac, tracheoesophageal, renal, and limb defects, MIM#	619227; malformation syndrome affecting the cardiac, skeletal, gastrointestinal and renal s) PMID:33276377
- ZIC3 (Zic family zinc finger 3): green, (x-linked; VACTERL association, X-linked, MIM#314390)
- WLS (Wnt ligand secretion mediator): green, (biallelic; Zaki syndrome, MIM#619648)
- FOXC2 (forkhead box C2): red, (monoallelic; Lymphedema-distichiasis syndrome with renal disease and diabetes mellitus; OMIM #153400) PMID:15523639
- MBTPS2 (membrane bound transcription factor peptidase, site 2): green, (x-linked; IFAP syndrome with or without BRESHECK syndrome MONDO:0100213)
- UMOD (uromodulin): red, (unknown)
- DMRT2 (doublesex and mab-3 related transcription factor 2): amber, (biallelic; Spondylocostal dysostosis 7, autosomal recessive, MIM# 621523) PMID:29681102
- DHCR7 (7-dehydrocholesterol reductase): green, (biallelic; Smith-Lemli-Opitz syndrome; OMIM #270400) PMID:3812577 PMID:10069707
- DACT1 (dishevelled binding antagonist of beta catenin 1): amber, (monoallelic; Townes-Brocks syndrome 2, MIM#617466) PMID:28054444
- ITGA8 (integrin subunit alpha 8): green, (biallelic; Renal hypodysplasia/aplasia 1, MIM# 191830) PMID:24439109
- CENPF (centromere protein F): green, (biallelic; Stromme syndrome, MIM#243605)
- CHRNA3 (cholinergic receptor nicotinic alpha 3 subunit): green, (biallelic; Bladder dysfunction, autonomic, with impaired pupillary reflex and secondary CAKUT, MIM# 191800) PMID:31708116
- HNF1B (HNF1 homeobox B): green, (monoallelic; Renal cysts and diabetes syndrome, MIM# 137920)
- RET (ret proto-oncogene): green, (monoallelic; CAKUT MONDO:0019719, RET-related) PMID:22729463
- ROBO2 (roundabout guidance receptor 2): green, (monoallelic; Vesicoureteral reflux 2 - MIM#610878; CAKUT) PMID:18235093 PMID:19350278
- LIFR (LIF receptor subunit alpha): green, (monoallelic; CAKUT MONDO:0019719, LIFR-related) PMID:28334964 PMID:38025229
- CHD1L (chromodomain helicase DNA binding protein 1 like): red, (monoallelic; CAKUT) PMID:22146311 PMID:24429398
- MYOCD (myocardin): green, (both monoallelic and biallelic; Megabladder; congenital heart disease) PMID:31513549
- BNC2 (basonuclin zinc finger protein 2): green, (monoallelic; Lower urinary tract obstruction, congenital; OMIM #618612)
- KIF14 (kinesin family member 14): green, (biallelic; Microcephaly 20, primary, autosomal recessive, OMIM #617914; ?Meckel syndrome 12, OMIM #616258)
- SOX11 (SRY-box transcription factor 11): amber, (monoallelic; Congenital abnormalities of the kidneys and urinary tract) PMID:29459093 PMID:24886874
- WNT5A (Wnt family member 5A): green, (monoallelic; Robinow syndrome, autosomal dominant 1, MIM#180700)
- SOX17 (SRY-box transcription factor 17): red, (monoallelic; Vesicoureteral reflux 3; OMIM #613674) PMID:20960469
- CDC5L (cell division cycle 5 like): red, (monoallelic; Congenital abnormalities of the kidneys and urinary tract) PMID:24429398
- FGF10 (fibroblast growth factor 10): red, (monoallelic; LADD syndrome; OMIM #149730)
- AGT (angiotensinogen): green, (biallelic; Renal tubular dysgenesis, MIM# 267430)
- ANOS1 (anosmin 1): green, (unknown)
- PAN2 (poly(A) specific ribonuclease subunit PAN2): green, (biallelic; Developmental delay with variable cardiac and renal congenital anomalies and dysmoprhic facies, MIM#	621384) PMID:29620724
- GDF6 (growth differentiation factor 6): green, (monoallelic; Syndromic CAKUT) PMID:32737436
- EZH2 (enhancer of zeste 2 polycomb repressive complex 2 subunit): red, (unknown)
- STRA6 (signaling receptor and transporter of retinol STRA6): green, (biallelic; Microphthalmia, isolated, with coloboma 8, MIM#601186)
- SIX2 (SIX homeobox 2): red, (monoallelic; CAKUT, MONDO:0019719, SIX2-related) PMID:24429398
- FRAS1 (Fraser extracellular matrix complex subunit 1): green, (unknown)
- PBX1 (PBX homeobox 1): green, (monoallelic; Congenital anomalies of kidney and urinary tract syndrome with or without hearing loss, abnormal ears, or developmental delay, OMIM #617641) PMID:28566479 PMID:29036646
- CDX2 (caudal type homeobox 2): green, (monoallelic; Genetic multiple congenital anomalies/dysmorphic syndrome, MONDO:0043005; Congenital abnormalities of anus, renal and urogenital system, vertebrae and/or the li) PMID:29177441 PMID:34671974
- ARHGEF6 (Rac/Cdc42 guanine nucleotide exchange factor 6): amber, (x-linked; congenital anomaly of kidney and urinary tract, MONDO:0019719, ARHGEF6-related) PMID:11017088 PMID:36414417
- CHAF1A (chromatin assembly factor 1 subunit A): green, (monoallelic; oculoauriculovertebral spectrum with radial defects  MONDO:0007712, CHAF1A-related) PMID:39333427
- UPK3A (uroplakin 3A): red, (unknown; Congenital anomaly of kidney and urinary tract, MONDO:0019719)
- NRIP1 (nuclear receptor interacting protein 1): amber, (monoallelic; congenital anomalies of kidney and urinary tract 3 MONDO:0032646) PMID:28381549 PMID:34525250
- NOTCH2 (notch receptor 2): green, (monoallelic; Alagille syndrome 2 (MIM#610205); Hajdu-Cheney syndrome (MIM#102500)) PMID:16773578 PMID:21378985
- TBX18 (T-box transcription factor 18): green, (monoallelic; Congenital anomalies of kidney and urinary tract 2, MIM# 143400) PMID:26235987
- ZMYM2 (zinc finger MYM-type containing 2): green, (monoallelic; Neurodevelopmental-craniofacial syndrome with variable renal and cardiac abnormalities, MIM# 619522) PMID:32891193
- FGFR3 (fibroblast growth factor receptor 3): red, (monoallelic; LADD syndrome, MIM#149730)
- HS2ST1 (heparan sulfate 2-O-sulfotransferase 1): green, (biallelic; Neurofacioskeletal syndrome with or without renal agenesis, MIM#619194) PMID:33159882
- BCORL1 (BCL6 corepressor like 1): amber, (x-linked; Congenital anomaly of the kidney and urinary tract, MONDO:0019719, BCORL1-related)
- GPC3 (glypican 3): green, (unknown)
- HOXB6 (homeobox B6): red, (unknown)
- DYRK1A (dual specificity tyrosine phosphorylation regulated kinase 1A): green, (monoallelic; Mental retardation, autosomal dominant 7 (MIM#614104)) PMID:25707398 PMID:31263215
- CEP55 (centrosomal protein 55): green, (biallelic; Multinucleated neurons, anhydramnios, renal dysplasia, cerebellar hypoplasia, and hydranencephaly, MIM#236500) PMID:28295209 PMID:28264986
- FOXC1 (forkhead box C1): amber, (monoallelic; Congenital anomalies of the kidney and urinary tract (CAKUT)) PMID:32475988
- HOXA4 (homeobox A4): red, (unknown)
- SON (SON DNA and RNA binding protein): green, (monoallelic; ZTTK syndrome, MIM# 617140) PMID:27545680 PMID:27545676
- FGF20 (fibroblast growth factor 20): amber, (biallelic; Renal hypodysplasia/aplasia 2, MIM#615721) PMID:22698282
- HSPA9 (heat shock protein family A (Hsp70) member 9): green, (biallelic; Even-plus syndrome, MONDO:0014801) PMID:26598328 PMID:32869452
- ROR2 (ROR family WNT receptor 2): green, (unknown)
- NPHP3 (nephrocystin 3): green, (biallelic; Renal-hepatic-pancreatic dysplasia 1, MIM# 208540)
- DSTYK (dual serine/threonine and tyrosine protein kinase): amber, (monoallelic; Congenital anomalies of kidney and urinary tract 1, MIM# 610805) PMID:23862974 PMID:37746849
- WDR44 (WD repeat domain 44): green, (x-linked; Ciliopathy, MONDO:0005308, WDR44-related)
- BMP4 (bone morphogenetic protein 4): green, (monoallelic; CAKUT) PMID:30568244 PMID:24131739
- AFF3 (ALF transcription elongation factor 3): green, (monoallelic; KINSSHIP syndrome, MIM# 619297) PMID:31388108 PMID:33961779
- LRIG2 (leucine rich repeats and immunoglobulin like domains 2): green, (biallelic; Urofacial syndrome 2, MIM# 615112) PMID:23313374 PMID:27855655
- KYNU (kynureninase): green, (biallelic; Vertebral, cardiac, renal, and limb defects syndrome 2, MIM#617661) PMID:28792876
- ROBO1 (roundabout guidance receptor 1): green, (biallelic; Neurooculorenal syndrome, MIM#	620305)
- GREB1L (GREB1 like retinoic acid receptor coactivator): green, (monoallelic; Renal hypodysplasia/aplasia 3, OMIM# 617805) PMID:29100091
- ACE (angiotensin I converting enzyme): green, (biallelic; Renal tubular dysgenesis, MIM# 267430)
- CCNQ (cyclin Q): green, (x-linked; syndactyly-telecanthus-anogenital and renal malformations syndrome MONDO:0010408) PMID:28225384 PMID:18297069
- FGF8 (fibroblast growth factor 8): red, (monoallelic; Hypogonadotropic hypogonadism 6 with or without anosmia; OMIM #612702)
- SLIT2 (slit guidance ligand 2): amber, (monoallelic; CAKUT MONDO:0019719, SLIT2-related) PMID:26026792 PMID:15130495
- EXOC3L2 (exocyst complex component 3 like 2): green, (biallelic; Brain malformation renal syndrome, MIM#	620943) PMID:30327448 PMID:28749478
- GRIP1 (glutamate receptor interacting protein 1): green, (biallelic; Fraser syndrome 3 MIM#617667; CAKUT) PMID:24700879 PMID:24357607
- SIX1 (SIX homeobox 1): red, (monoallelic; Branchiootic syndrome 3, MIM#608389; Deafness, autosomal dominant 23, MIM# 605192)
- TBC1D31 (TBC1 domain family member 31): red, (biallelic; congenital anomaly of kidney and urinary tract MONDO:0019719, TBC1D31-related) PMID:37468454
- FGFR2 (fibroblast growth factor receptor 2): red, (unknown)
- FGFR1 (fibroblast growth factor receptor 1): red, (unknown)
- LHX1 (LIM homeobox 1): green, (monoallelic; Mayer-Rokitansky-Kuster-Hauser syndrome, MONDO:0017771, LHX1-related) PMID:41632294 PMID:29527097
- TMEM260 (transmembrane protein 260): green, (biallelic; Structural heart defects and renal anomalies syndrome, MIM# 617478) PMID:28318500 PMID:34612517
- SLC20A1 (solute carrier family 20 member 1): green, (monoallelic; Bladder-Exstrophy-Epispadias Complex (BEEC), MONDO:0017919, SLC20A1-related) PMID:32850778 PMID:27013921
- CTU2 (cytosolic thiouridylase subunit 2): green, (biallelic; Microcephaly, facial dysmorphism, renal agenesis, and ambiguous genitalia syndrome) PMID:27480277 PMID:26633546
- TOP2B (DNA topoisomerase II beta): green, (monoallelic; B-cell immunodeficiency, distal limb anomalies, and urogenital malformations, MIM# 609296) PMID:31409799
- GATA3 (GATA binding protein 3): green, (monoallelic; Hypoparathyroidism, sensorineural deafness, and renal dysplasia, MIM# 146255) PMID:10935639 PMID:11389161
- TRAP1 (TNF receptor associated protein 1): green, (biallelic; Syndromic disease, MONDO:0002254, TRAP1-related) PMID:24152966
- ZNG1A (Zn regulated GTPase metalloprotein activator 1A): red, (biallelic; CAKUT) PMID:31862704
- FOXP1 (forkhead box P1): green, (monoallelic; Mental retardation with language impairment and with or without autistic features, MIM#	613670) PMID:27657687
- FREM1 (FRAS1 related extracellular matrix 1): green, (biallelic; Manitoba oculotrichoanal syndrome 248450; Bifid nose with or without anorectal and renal anomalies, MIM# 608980) PMID:32016392 PMID:21931569
- AGTR1 (angiotensin II receptor type 1): green, (biallelic; Renal tubular dysgenesis, MIM# 267430)
- TSHZ3 (teashirt zinc finger homeobox 3): amber, (monoallelic; congenital anomaly of kidney and urinary tract MONDO:0019719) PMID:27668656 PMID:34919690
- EYA1 (EYA transcriptional coactivator and phosphatase 1): green, (unknown)
- TNXB (tenascin XB): amber, (monoallelic; Vesicoureteral reflux 8, MIM# 615963) PMID:23620400 PMID:26408188
- BMP7 (bone morphogenetic protein 7): red, (monoallelic; Congenital abnormalities of the kidneys and urinary tract) PMID:24429398
- WNT4 (Wnt family member 4): amber, (biallelic; SERKAL syndrome; OMIM #611812) PMID:18179883
- NFIA (nuclear factor I A): green, (monoallelic; Brain malformations with or without urinary tract defects - MIM#613735) PMID:35018717 PMID:33973697
- KDM6A (lysine demethylase 6A): green, (unknown)
- KMT2D (lysine methyltransferase 2D): green, (unknown)
- WNT11 (Wnt family member 11): red, (biallelic; Laterality defects; complex congenital heart defects)
- CHD7 (chromodomain helicase DNA binding protein 7): green, (monoallelic; CHARGE syndrome MIM#214800)
- TBX6 (T-box transcription factor 6): green, (biallelic; Mayer-Rokitansky-K ster-Hauser syndrome, MONDO:0017771, TBX6-related; Combined skeletal-kidney dysplasia syndrome)
- SEMA3A (semaphorin 3A): red, (unknown)
- JAG1 (jagged canonical Notch ligand 1): green, (monoallelic; Alagille syndrome, MIM#118450)
- NPNT (nephronectin): green, (biallelic; Renal agenesis, MONDO:0018470, NPNT-related) PMID:34049960
- ARID3A (AT-rich interaction domain 3A): amber, (monoallelic; Congenital anomaly of kidney and urinary tract, MONDO:0019719, ARID3A-related) PMID:40774958
- NIPBL (NIPBL cohesin loading factor): green, (unknown)
- FREM2 (FRAS1 related extracellular matrix 2): green, (unknown)
- GLI3 (GLI family zinc finger 3): green, (unknown)
- KDM2B (lysine demethylase 2B): green, (monoallelic; Neurodevelopmental disorder with congenital cardiac defects and variable renal and ocular abnormalities, MIM# 621474) PMID:40420380 PMID:36322151
- NFXL1 (nuclear transcription factor, X-box binding like 1): amber, (biallelic; Syndromic disease (MONDO:0002254), NFXL1-related) PMID:40430072 PMID:41024252
- SALL1 (spalt like transcription factor 1): green, (unknown)
- SALL4 (spalt like transcription factor 4): green, (monoallelic; SALL4- related disorders) PMID:20301547
- SIX5 (SIX homeobox 5): red, (monoallelic; Branchiootorenal syndrome 2, MIM# 610896) PMID:17357085 PMID:33624842
- NADSYN1 (NAD synthetase 1): green, (biallelic; Vertebral, cardiac, renal, and limb defects syndrome 3, MONDO:0030077; Vertebral, cardiac, renal, and limb defects syndrome 3, OMIM:618845) PMID:31883644
- HPSE2 (heparanase 2 (inactive)): green, (biallelic; Urofacial syndrome 1 MIM#236730) PMID:25145936 PMID:23313374
- SRGAP1 (SLIT-ROBO Rho GTPase activating protein 1): amber, (monoallelic; CAKUT, MONDO:0019719, SRGAP1-related) PMID:26026792
- ACTG2 (actin gamma 2, smooth muscle): green, (monoallelic; Visceral myopathy, MIM#	155310)
- WNT9B (Wnt family member 9B): amber, (biallelic; Renal agenesis/hypoplasia/dysplasia, no OMIM #)
- PAX2 (paired box 2): green, (monoallelic; Papillorenal syndrome, MIM# 120330; Renal coloboma syndrome, MONDO:0007352) PMID:21654726 PMID:24676634
- TFAP2A (transcription factor AP-2 alpha): green, (monoallelic; Branchiooculofacial syndrome, MIM# 113620)
- SHROOM4 (shroom family member 4): green, (x-linked; Congenital anomaly of the kidney and urinary tracy (CAKUT), SHROOM4-related, MONDO:0019719) PMID:36379543
- BICC1 (BicC family RNA binding protein 1): amber, (both monoallelic and biallelic; Multicystic dysplastic kidney, MONDO:0015988; polycystic kidney disease, MONDO:0020642)
- HOXA13 (homeobox A13): green, (unknown)
- REN (renin): green, (biallelic; Renal tubular dysgenesis, MIM# 267430)
- LRP4 (LDL receptor related protein 4): green, (unknown)
- GFRA1 (GDNF family receptor alpha 1): green, (biallelic; Renal hypodysplasia/aplasia 4, MIM# 619887) PMID:33020172 PMID:34737117
- CHRM5 (cholinergic receptor muscarinic 5): red, (biallelic; Congenital anomaly of kidney and urinary tract, (MONDO:0019719), CHRM5-related) PMID:37213061

Parent terms: is a Renal and urinary tract disorders
